response to osmotic stress
Pseudomonas aeruginosa PAO1, Gene Ontology annotations

Any process that results in a change in state or activity of a cell or an organism (in terms of movement, secretion, enzyme production, gene expression, etc.) as a result of a stimulus indicating an increase or decrease in the concentration of solutes outside the organism or cell.

Identifier: GO:0006970
Synonyms: osmotic response; osmotic stress response
Parent terms: is a response to stress; is a response to abiotic stimulus
Child terms with annotated genes: hyperosmotic response (7); response to salt stress (6); cellular response to osmotic stress (12)
Aspect: biological process
Evidence codes: IDA direct assay; IEA electronic annotation

Genes annotated directly (4):
- algD (GDP-mannose 6-dehydrogenase AlgD): involved in, IDA PMID:2496102
- PA3891 (ABC transporter ATP-binding protein): involved in, IEA
- PA5094 (ABC transporter ATP-binding protein): involved in, IEA
- PA5376 (ABC transporter ATP-binding protein): involved in, IEA

Further genes annotated to more specific terms (11):
- bphP (phytochrome BphP)
- PA0011 (lipid A biosynthesis lauroyl acyltransferase)
- PA1396 (two-component sensor)
- PA3468 (hypothetical protein)
- PA3888 (ABC transporter permease)
- PA3889 (ABC transporter)
- PA3890 (ABC transporter permease)
- PA3933 (choline transporter)
- PA5291 (choline transporter)
- PA5530 (MFS dicarboxylate transporter)
- treA (trehalase)
